Abnormal fundus autofluorescence imaging
Homo sapiens, Human Phenotype Ontology gene annotations

Fundus autofluorescence (FAF) is a non-invasive retinal imaging modality used in clinical practice to provide a density map of lipofuscin, the predominant ocular fluorophore, in the retinal pigment epithelium. Autofluorescent patterns result from the complex interaction of fluorophores such a lipofuscin, which release an autofluorescent signal, and elements such as melanin and rhodopsin, which absorb the excitation beam and attenuate autofluorescence. Other structures such as retinal vessels and the crystalline lens may also influence autofluorescence through blocking and interference.

Identifier: HP:0030602
Parent terms: is a Abnormal posterior segment imaging
Child terms with annotated genes: Hyperautofluorescent retinal lesion (18); Hypoautofluorescent retinal lesion (13); Perifoveal ring of hyperautofluorescence (22)

Genes with this phenotype in their diseases (3):
- TIMP3 (TIMP metallopeptidase inhibitor 3): Sorsby fundus dystrophy (ORPHA:59181, frequent)
- CHM (CHM Rab escort protein): Choroideremia (ORPHA:180, occasional)
- UBAP1L (ubiquitin associated protein 1 like): Zeitz-Han retinal dystrophy (OMIM:621558, 8/8)

Further genes annotated to more specific terms (35):
- AIRE (autoimmune regulator)
- ARL6 (ARF like GTPase 6)
- ARSG (arylsulfatase G)
- BBS1 (Bardet-Biedl syndrome 1)
- CCDC28B (coiled-coil domain containing 28B)
- CFAP418 (cilia and flagella associated protein 418)
- CFH (complement factor H)
- CFI (complement factor I)
- CLN3 (CLN3 lysosomal/endosomal transmembrane protein, battenin)
- CWC27 (CWC27 spliceosome associated cyclophilin)
- EFEMP1 (EGF-like fibulin extracellular matrix protein 1)
- FDXR (ferredoxin reductase)
- FSD1L (fibronectin type III and SPRY domain containing 1 like)
- GUCA1A (guanylate cyclase activator 1A)
- GUCY2D (guanylate cyclase 2D, retinal)
- IDH3A (isocitrate dehydrogenase (NAD(+)) 3 catalytic subunit alpha)
- IDH3G (isocitrate dehydrogenase (NAD(+)) 3 non-catalytic subunit gamma)
- IFT172 (intraflagellar transport 172)
- KIAA1549 (KIAA1549)
- KIF3B (kinesin family member 3B)
- KIZ (kizuna centrosomal protein)
- KLHL7 (kelch like family member 7)
- MFSD8 (major facilitator superfamily domain containing 8)
- POMGNT1 (protein O-linked mannose N-acetylglucosaminyltransferase 1 (beta 1,2-))
- PROM1 (prominin 1)
- PRPF31 (pre-mRNA processing factor 31)
- PRPF8 (pre-mRNA processing factor 8)
- PRPH2 (peripherin 2)
- RAX2 (retina and anterior neural fold homeobox 2)
- RPGR (retinitis pigmentosa GTPase regulator)
- RS1 (retinoschisin 1)
- SAMD7 (sterile alpha motif domain containing 7)
- TBC1D32 (TBC1 domain family member 32)
- TLCD3B (TLC domain containing 3B)
- TTLL5 (tubulin tyrosine ligase like 5)
